RP11-73B2.6
Homo sapiens, miEAA, NPInter mature

microRNAs (8):
- hsa-miR-28-3p
- hsa-miR-3681-3p
- hsa-miR-708-3p
- hsa-miR-542-3p
- hsa-miR-147b-3p
- hsa-miR-3139
- hsa-miR-27b-3p
- hsa-miR-216a-3p
